Set: negative regulation of long-term synaptic potentiation
Species: Homo sapiens
Database: Harmonizome dataset GO Biological Process Annotations 2023
Link: http://amigo.geneontology.org/amigo/term/GO_1900272
Set type: biological process
Association: gene-biological process associations from curated gene annotations
Measurement: association by literature curation

Genes (9):
- FAM107A (family with sequence similarity 107 member A)
- ABL1 (ABL proto-oncogene 1, non-receptor tyrosine kinase)
- APP (amyloid beta precursor protein)
- TYROBP (transmembrane immune signaling adaptor TYROBP)
- FXR1 (FMR1 autosomal homolog 1)
- PTN (pleiotrophin)
- EPHA4 (EPH receptor A4)
- APOE (apolipoprotein E)
- AGER (advanced glycosylation end-product specific receptor)
